Transcription factor: ZNF574 (zinc finger protein 574)
Species: Homo sapiens
Database: ChEA3 tissue library, hematopoietic
Content: genes co-expressed with the factor in samples of this tissue

Co-expressed genes (300):
RP11-453N3.7, ASS1P4, VTN, NOP56P3, HSFY4P, IGLV5-52, IFNL3P1, ASS1P11, CTD-2561J22.2, AC104306.1, RPS3AP52, PRELID3BP7, ZGPAT, TRIM54, ZNF726, AC013461.1, SLC43A1, IGKV1OR9-2, TRO, RP11-242D8.3, ID2, HNRNPA3P4, MTREX, AC079248.1, USP25,
HNRNPLL, RP4-533D7.3, GM2AP2, RP11-510M2.7, RP11-530N7.2, IL4, RPL23AP95, RP11-18B16.1, PIAS4, AC090453.1, DDX12P, RPS3P1, RPL21P9, GOLPH3L, PRSS36, HNRNPA3P3, NIPA2P5, PLN, CFAP126, UGT2B25P, ZSCAN16, MSTO2P, RP11-728D14.6, TRIM74, PPP2R1A,
RPSAP41, GLE1, PDX1, ARMCX6, RP11-123J14.1, AP000889.1, ANKRD27, SDK1, AP000867.14, RP11-165D20.1, BTF3L4P4, RP11-49G2.4, RP13-577H12.3, OR4C10P, GIT1, RP11-698E18.1, CTD-2526L21.3, RP11-46D6.5, PHC1, RP11-166O4.4, TUBB4BP5, MTND1P31, HNRNPA3P5, AP006288.1, EGFL7,
ZNF155, DYNC2I2, CDKN1C, ZFPL1, RP11-404K5.2, DDX18P1, RP11-167N4.5, NIFK, RP11-402P6.5, MTCO3P44, AC009474.2, GMPPA, EPHA5, SPSB3, KARS1, NAB1, MC3R, VIRMA, EIF3G, RP11-638O6.1, PPM1L, RPL12P43, AKAP3, MRPL38, TRMT112P6,
CTRL, KB-226F1.4, NEK4P2, ERCC1, MTND3P5, LLFOS-48D6.2, TMCO1, RP11-130L8.3, DUXAP11, TET2, AC016142.1, AC104981.1, AL133335.1, RP11-336N8.3, RP11-722G7.1, FBXW4P1, RP3-401D24.1, RP3-406C18.2, PPP2R5C, PRMT1, LL0XNC01-16G2.1, B3GLCT, COX7BP2, DDA1, FAM133CP,
S1PR4, LRRC41, RP11-66N5.2, YIPF3, ISYNA1, APEX1, P2RY11, NINJ2, KRTAP5-10, MTND5P6, CCDC175, RP11-415K20.1, LIN37, CCT6A3P, PRSS57, RP11-542C16.2, SNRPGP5, RPSAP70, LSM7, RP1-249C1.1, ZNF276, RP11-113A11.1, RPL21P3, EEF1D, RP11-640I15.2,
VXN, CTD-2550O8.7, KRT18P51, SMIM24, RNPS1, PMM1, FLVCR1, SNRPBP1, MCCC1, RP11-412B14.2, RBMX2P3, RP11-615I16.1, TFG, GPAT2, IGLVIV-65, ZFAND1, CPT1A, IGHJ2P, RPL18, ATP5MC2, EDC4, TRAJ35, GJA9, EIF4EBP1, ARL5AP3,
SLC25A6, USP7, ZNF292, AC007163.1, ADGRF5P2, CARD19, REXO4, CTC-303L1.1, RP11-318I4.2, CD37, IRGQ, SF3B4, HCFC1, FXYD5, CLDN15, JAGN1, CBLIF, RBMXL1, MIF, WARS2P1, GEMIN2, MSX2P1, SRSF9, C4orf51, PRG2,
DIS3L2, FTLP19, TUFM, EXOSC5, MTND6P8, RP11-1217F2.19, ZNF865, KRT18P38, AFG3L2, TRRAP, RP11-536C10.12, SNRPB, TECR, RPL21P18, BEND7, POMT1, NDUFV1, CTD-2302E22.1, ELOCP19, POLDIP3, RP1-261D10.1, CTD-2194F4.2, LRIG1, RPSAP46, CHERP,
SLC39A3, KIR2DL4, CFL1P2, PCNAP4, RP4-603I14.3, RP11-6B6.3, CLIC4P2, TRIM28, RPL21P129, DHRS4L1, CTBP2P4, RP11-215C7.3, RAB40C, CDK2AP2, EPM2AIP1, ADORA2A, HDDC3, RP11-510I6.2, RPL21P7, LA16C-60G3.8, ZNF266, NIPSNAP3B, RPS19, CTD-2022H16.3, CNTNAP3P1,
RPS27P23, FAAP100, CUTA, DHODH, RP11-158M2.6, RP11-731J8.1, CLIC1, HNRNPA3P10, ETHE1, SIK2, RPL13A, IPO4, RP11-443I9.1, SNRPEP3, GLG1, RPS4XP9, CARM1LP, FAM43A, FARSA, TWF2, PGLYRP3, IGLL1, RPL36, SMDT1, LKAAEAR1,
SEPTIN14P21, RP11-613F7.1, KIF7, TBC1D22A, SAMD11P1, NANOGP6, RPL21P41, THAP12P3, RP11-428J1.2, RALGAPA1, SH3BGRL2, SUMO3, RAD18, EXTL2, RP11-598D12.4, AC092798.2, BSCL2, C2CD3, CIRBP, TRAPPC1, CD2, PIGH, AC092638.1, KATNB1, RNF121
